microRNA set: PC
Species: Homo sapiens
Database: miEAA, NPInter mature

microRNAs (11):
hsa-miR-361-3p, hsa-miR-4298, hsa-miR-1302, hsa-miR-1909-3p, hsa-miR-665, hsa-miR-619-3p, hsa-miR-125a-3p, hsa-miR-590-3p, hsa-miR-376a-5p, hsa-miR-631, hsa-miR-492
